Organism: Mus musculus
Source: Mouse Genome Informatics, Mammalian Phenotype annotations of single-gene genotypes
Further genes annotated only to more specific terms: 1631

Genes whose perturbation gives this phenotype (19):
- Ache (acetylcholinesterase): Ache<tm4Pata>/Ache<tm4Pata> PMID:19357277
- ag (agitans): ag/ag
- Ap3b2 (adaptor-related protein complex 3, beta 2 subunit): Ap3b2<m1J>/Ap3b2<m1J>
- Cacna2d2 (calcium channel, voltage-dependent, alpha 2/delta subunit 2): Cacna2d2<du-2J>/Cacna2d2<du-2J> PMID:11487633
- Cav1 (caveolin 1, caveolae protein): Cav1<tm1Mls>/Cav1<tm1Mls> PMID:16750274
- Celsr1 (cadherin, EGF LAG seven-pass G-type receptor 1): Celsr1<Scy>/Celsr1<+> PMID:10932191
- fmt: fmt/fmt
- Gad1 (glutamate decarboxylase 1): Gad1<tm1Tama>/Gad1<tm1Tama> PMID:15654854
- Gal3st1 (galactose-3-O-sulfotransferase 1): Gal3st1<tm1Kho>/Gal3st1<tm1Kho> PMID:11917099
- Hdac4 (histone deacetylase 4): Hdac4<Gt(OST361114)Lex>/Hdac4<Gt(OST361114)Lex> PMID:19672313
- Inpp4a (inositol polyphosphate-4-phosphatase, type I): Inpp4a<tm1Tsak>/Inpp4a<tm1Tsak> PMID:20463662; Inpp4a<tm1Tsak>/Inpp4a<wbl> PMID:20463662
- Itpr1 (inositol 1,4,5-trisphosphate receptor 1): Itpr1<m1Asb>/Itpr1<opt> PMID:17590087; Itpr1<m1Asb>/Itpr1<m1Asb> PMID:17590087
- Kcnn2 (potassium intermediate/small conductance calcium-activated channel, subfamily N, member 2): Kcnn2<bc>/Kcnn2<bc>
- Kdm5a (lysine demethylase 5A): Kdm5a<tm1.1Kael>/Kdm5a<tm1.1Kael>
- Myo5a (myosin VA): Myo5a<d-l20J>/Myo5a<d-l20J> PMID:3141922
- Oca2 (oculocutaneous albinism II): Oca2<p-12DTR>/Oca2<p-12DTR> PMID:8601493
- Psap (prosaposin): Psap<tm2Suz>/Psap<tm2Suz> PMID:11371512
- Scn1a (sodium channel, voltage-gated, type I, alpha): Scn1a<tm1Kzy>/Scn1a<tm1Kzy> PMID:17537961
- Scyl1 (SCY1-like 1 (S. cerevisiae)): Scyl1<mdf>/Scyl1<mdf>

Phenotype: abnormal involuntary movement
anomaly in movements that occur independent of planning (e.g. reflexive behavior)
Identifier: MP:0003492
Parent terms: is a abnormal motor capabilities/coordination/movement
Child terms with annotated genes: tremors (427); athetotic walking movements (6); abnormal reflex (1370); opisthotonus (9); dystonia (25); emprosthotonos (1)
